# ZNF831 (zinc finger protein 831)

Organism: Homo sapiens
Source: ChEA3 tissue library, osteoblast
Content: genes co-expressed with the factor in samples of this tissue

Co-expressed genes (300):
RP11-223J15.2, RP11-321E2.2, OR6K6, MUC16, GOLGA6L6, AC009299.4, NR1H4, UNC93A, AC079355.1, SGSM1, MUC3A, PRR20C, CT476828.21, CT476828.5, RP11-22N12.2, OR7E41P, OR8B2, RP11-560A7.1, RP11-822E23.5, CNN2P3, KRTAP12-1, USP17L11, IL9RP2, KRTAP10-1, OR51G1,
CH17-53B9.4, ROCK1P1, OR2Z1, PGBP, CD3D, OR10H2, PRR20A, PRR20B, PRR20D, PRR20E, SALL4P2, SIGLEC20P, MUC22, OR7E25P, VN2R3P, FFAR3, OTOP3, KRTAP19-2, RP11-185O21.1, RP11-96J19.4, RP11-983G14.5, SSX8P, RP11-204E4.4, TAAR8, IQCF4P,
CRYGB, RP11-688D15.2, CTB-88F18.2, RP11-8P13.1, EPHA10, LA16C-60G3.7, KIR2DL4, SRRM4, AC144838.3, ELK2AP, IGHV4-61, NEFMP1, OR2H1, OR51A9P, OR5AN1, RP11-323C15.1, RP11-419M24.2, RP11-726G23.12, RP13-313G19.2, RP4-655C5.7, TRBV16, ABC7-481722F1.1, ABC9-43961700F1.1, AC000111.4, AC004006.2,
AC005034.2, AC005255.6, AC005626.3, AC007136.1, AC007568.1, AC009965.1, AC010095.6, AC010518.3, AC011233.2, AC011513.3, AC011515.2, AC012497.2, AC016561.1, AC018693.5, AC068831.12, AC073143.1, AC073464.6, AC078899.4, AC078974.2, AC079776.6, AC087499.9, AC090955.5, AC092570.1, AC092646.1, AC093698.4,
AC103563.7, AC104306.4, AC104389.32, AC104698.2, AC104843.4, AC105443.2, AC113618.2, AC114755.2, AC114973.1, AC117947.1, AC130464.1, AC134915.1, AC136352.1, AC136616.2, ACTR3BP3, ADAM6, AF003529.2, AF146191.8, AF238378.7, AFM, AGGF1P4, AGGF1P7, AL133247.3, AL591704.7, AL591704.9,
ANKRD26P2, AP000350.7, AP000351.4, AP000358.5, AP000563.2, AP000641.1, AP000648.6, AP003385.2, APOBEC1, APOBEC3AP1, ARHGAP42P3, ARL2BPP1, ARL2BPP5, ARL2BPP7, ATP5MC1P1, ATP8A2P1, ACNATP, BCAS2P3, BIRC8, BMI1P1, BMP15, BNIP3P31, BSPH1, BTF3P15, C1QBPP1,
C1QL1P1, C2orf69P4, CABP2, CARTPT, CATSPER4, CCNB1IP1P2, CCT4P1, CD24P2, CEACAM4, CEACAMP3, CH17-118O6.4, CH17-219N22.1, CH17-223I5.1, CH17-60O17.5, CH507-236L23.4, CHEK2P3, CHMP1AP1, CLEC6A, CLRN2, CMB9-14B22.1, CNOT7P2, CRIP1P4, CRYGC, CT45A2, CT45A8,
CTA-150C2.20, CTAG1B, CTB-23I7.2, CTB-31C7.3, CTB-95B16.1, CTBP2P1, CTC-360J11.6, CTC-447K7.1, CTC-457E21.7, CTC-499B15.1, CTD-2014N11.2, CTD-2017D15.1, CTD-2117L12.3, CTD-2144E22.11, CTD-2151A2.3, CTD-2267G17.2, CTD-2324A24.2, CTD-2343P13.1, CTD-2355J17.2, CTD-3020H12.3, CTHRC1P1, CUL4AP1, CXorf51A, CYB5AP5, CYCSP44,
CYP2AC1P, CYP2C58P, CYP4F10P, CYP4F36P, DEFA4, DEFB121, DPPA5P4, DUSP21, DUX4L8, DUXAP2, DYNLL1P5, EIF5P2, ELL2P2, ELL2P3, EXOGP1, FABP3P2, FAM166AP7, FCF1P6, FGF3, FGFR3P5, FGFR3P6, FOXR2, FSHB, FTH1P14, FTLP13,
FXYD6P2, GAPDHP26, GDF2, GEMIN8P2, GHC-1077H7.2, GP9, MAS1LP2, GS1-164F24.1, GS1-383H3.6, GS1-388B5.4, GS1-388B5.6, GS1-466O4.2, GS1-594A7.5, GSTA12P, GU182343.1, GU182353.1, GZMOP, HBBP1, HIGD1AP10, HIGD1AP15, HIGD1AP3, HINT2P1, H2BC1, H2BC2P, H4C7,
HMGB1P15, HMGB1P32, HMGB1P45, HMGB3P19, HMGB3P27, HMGN2P21, HNRNPMP2, HOMER2P2, HSPA8P17, HSPE1P23, HSPE1P24, IFNA6, IFNL2, IGHEP1, IGHV1-24, IGHV1OR15-3, IGHV3-13, IGHV3-20, IGHV3-33-2, IGHV3-36, IGHV3-53, IGHV3-71, IGHV4-4, IGHV6-1, IGHV7-27,
IGHVII-1-1, IGHVII-33-1, IGHVII-44-2, IGHVII-60-1, IGHVII-78-1, IGHVIII-2-1, IGHVIII-25-1, IGHVIII-67-3, IGKV1D-16, IGKV1D-32, IGKV1OR2-118, IGKV2-18, IGKV2-19, IGKV2-30, IGKV2-38, IGKV2D-23, IGKV2D-29, IGKV2OR2-2, IGKV2OR2-7, IGKV2OR2-7D, IGKV2OR2-8, IGKV2OR22-4, IGKV3-31, IGKV3D-11, IGKV3D-25
